Organism: Homo sapiens
Source: miEAA, miRTarBase mature

microRNAs (2):
hsa-miR-150-5p, hsa-miR-335-5p

microRNA set: FLT3
